Organism: Mus musculus
Source: miEAA, NPInter mature

microRNAs (4):
mmu-miR-153-3p, mmu-miR-299a-5p, mmu-miR-299b-3p, mmu-miR-758-3p

microRNA set: 1700095J07Rik
